Retinal disease
Homo sapiens, miEAA, MNDR precursor

microRNAs (529):
hsa-let-7a-1, hsa-let-7a-2, hsa-let-7a-3, hsa-let-7b, hsa-let-7c, hsa-let-7d, hsa-let-7e, hsa-let-7f-1, hsa-let-7f-2, hsa-let-7g, hsa-let-7i, hsa-mir-1-1, hsa-mir-1-2, hsa-mir-100, hsa-mir-101-1, hsa-mir-101-2, hsa-mir-103a-1, hsa-mir-103a-2, hsa-mir-103b-1, hsa-mir-103b-2, hsa-mir-105-1, hsa-mir-105-2, hsa-mir-106a, hsa-mir-106b, hsa-mir-107,
hsa-mir-10a, hsa-mir-10b, hsa-mir-1179, hsa-mir-1181, hsa-mir-1183, hsa-mir-1202, hsa-mir-1207, hsa-mir-122, hsa-mir-1224, hsa-mir-1227, hsa-mir-1228, hsa-mir-1229, hsa-mir-1231, hsa-mir-1233-1, hsa-mir-1233-2, hsa-mir-1234, hsa-mir-124-1, hsa-mir-124-2, hsa-mir-124-3, hsa-mir-1245a, hsa-mir-1245b, hsa-mir-1246, hsa-mir-1249, hsa-mir-1256, hsa-mir-1258,
hsa-mir-125a, hsa-mir-125b-1, hsa-mir-125b-2, hsa-mir-126, hsa-mir-1260a, hsa-mir-1266, hsa-mir-127, hsa-mir-1271, hsa-mir-1273c, hsa-mir-1275, hsa-mir-128-1, hsa-mir-128-2, hsa-mir-1285-1, hsa-mir-1285-2, hsa-mir-1286, hsa-mir-129-1, hsa-mir-129-2, hsa-mir-1290, hsa-mir-1293, hsa-mir-1296, hsa-mir-1297, hsa-mir-1299, hsa-mir-1301, hsa-mir-1302-1, hsa-mir-1302-2,
hsa-mir-1302-3, hsa-mir-1302-4, hsa-mir-1302-5, hsa-mir-1302-6, hsa-mir-1302-7, hsa-mir-1302-8, hsa-mir-1303, hsa-mir-1305, hsa-mir-130a, hsa-mir-130b, hsa-mir-132, hsa-mir-1322, hsa-mir-1323, hsa-mir-133a-1, hsa-mir-133a-2, hsa-mir-133b, hsa-mir-134, hsa-mir-135a-1, hsa-mir-135a-2, hsa-mir-135b, hsa-mir-136, hsa-mir-137, hsa-mir-138-1, hsa-mir-138-2, hsa-mir-139,
hsa-mir-140, hsa-mir-141, hsa-mir-142, hsa-mir-143, hsa-mir-144, hsa-mir-145, hsa-mir-1469, hsa-mir-146a, hsa-mir-146b, hsa-mir-1471, hsa-mir-147a, hsa-mir-147b, hsa-mir-148a, hsa-mir-148b, hsa-mir-149, hsa-mir-150, hsa-mir-151a, hsa-mir-151b, hsa-mir-152, hsa-mir-153-1, hsa-mir-153-2, hsa-mir-154, hsa-mir-155, hsa-mir-15a, hsa-mir-15b,
hsa-mir-16-1, hsa-mir-16-2, hsa-mir-17, hsa-mir-181a-1, hsa-mir-181a-2, hsa-mir-181b-1, hsa-mir-181b-2, hsa-mir-181c, hsa-mir-181d, hsa-mir-182, hsa-mir-1827, hsa-mir-183, hsa-mir-184, hsa-mir-185, hsa-mir-186, hsa-mir-187, hsa-mir-188, hsa-mir-18a, hsa-mir-18b, hsa-mir-1909, hsa-mir-190a, hsa-mir-190b, hsa-mir-191, hsa-mir-1915, hsa-mir-192,
hsa-mir-193a, hsa-mir-193b, hsa-mir-194-1, hsa-mir-194-2, hsa-mir-195, hsa-mir-196a-1, hsa-mir-196a-2, hsa-mir-196b, hsa-mir-197, hsa-mir-198, hsa-mir-199a-1, hsa-mir-199a-2, hsa-mir-199b, hsa-mir-19a, hsa-mir-19b-1, hsa-mir-19b-2, hsa-mir-200a, hsa-mir-200b, hsa-mir-200c, hsa-mir-202, hsa-mir-204, hsa-mir-205, hsa-mir-206, hsa-mir-208a, hsa-mir-208b,
hsa-mir-20a, hsa-mir-20b, hsa-mir-21, hsa-mir-210, hsa-mir-211, hsa-mir-2110, hsa-mir-212, hsa-mir-214, hsa-mir-215, hsa-mir-216a, hsa-mir-216b, hsa-mir-217, hsa-mir-218-1, hsa-mir-218-2, hsa-mir-22, hsa-mir-221, hsa-mir-222, hsa-mir-223, hsa-mir-224, hsa-mir-2355, hsa-mir-23a, hsa-mir-23b, hsa-mir-24-1, hsa-mir-24-2, hsa-mir-25,
hsa-mir-26a-1, hsa-mir-26a-2, hsa-mir-26b, hsa-mir-27a, hsa-mir-27b, hsa-mir-28, hsa-mir-2861, hsa-mir-296, hsa-mir-297, hsa-mir-298, hsa-mir-299, hsa-mir-29a, hsa-mir-29b-1, hsa-mir-29b-2, hsa-mir-29c, hsa-mir-300, hsa-mir-301a, hsa-mir-301b, hsa-mir-302a, hsa-mir-302b, hsa-mir-302c, hsa-mir-302d, hsa-mir-302e, hsa-mir-302f, hsa-mir-30a,
hsa-mir-30b, hsa-mir-30c-1, hsa-mir-30c-2, hsa-mir-30d, hsa-mir-30e, hsa-mir-31, hsa-mir-3130-1, hsa-mir-3130-2, hsa-mir-3148, hsa-mir-3151, hsa-mir-3163, hsa-mir-3179-1, hsa-mir-3179-2, hsa-mir-3179-3, hsa-mir-3186, hsa-mir-3196, hsa-mir-32, hsa-mir-320a, hsa-mir-320b-1, hsa-mir-320b-2, hsa-mir-320c-1, hsa-mir-320c-2, hsa-mir-320d-1, hsa-mir-320d-2, hsa-mir-320e,
hsa-mir-323a, hsa-mir-323b, hsa-mir-324, hsa-mir-325, hsa-mir-326, hsa-mir-328, hsa-mir-329-1, hsa-mir-329-2, hsa-mir-330, hsa-mir-331, hsa-mir-335, hsa-mir-337, hsa-mir-338, hsa-mir-339, hsa-mir-33a, hsa-mir-33b, hsa-mir-340, hsa-mir-342, hsa-mir-345, hsa-mir-346, hsa-mir-34a, hsa-mir-34b, hsa-mir-34c, hsa-mir-361, hsa-mir-362,
hsa-mir-363, hsa-mir-365a, hsa-mir-365b, hsa-mir-367, hsa-mir-369, hsa-mir-370, hsa-mir-371a, hsa-mir-372, hsa-mir-373, hsa-mir-374a, hsa-mir-374b, hsa-mir-375, hsa-mir-376a-1, hsa-mir-376a-2, hsa-mir-376b, hsa-mir-376c, hsa-mir-377, hsa-mir-378a, hsa-mir-378b, hsa-mir-378c, hsa-mir-378d-1, hsa-mir-378d-2, hsa-mir-378e, hsa-mir-378f, hsa-mir-378g,
hsa-mir-378h, hsa-mir-378i, hsa-mir-379, hsa-mir-381, hsa-mir-382, hsa-mir-383, hsa-mir-384, hsa-mir-3940, hsa-mir-409, hsa-mir-410, hsa-mir-411, hsa-mir-421, hsa-mir-422a, hsa-mir-423, hsa-mir-424, hsa-mir-425, hsa-mir-4257, hsa-mir-429, hsa-mir-4306, hsa-mir-431, hsa-mir-432, hsa-mir-433, hsa-mir-448, hsa-mir-449a, hsa-mir-449b,
hsa-mir-449c, hsa-mir-450a-1, hsa-mir-450a-2, hsa-mir-450b, hsa-mir-451a, hsa-mir-451b, hsa-mir-452, hsa-mir-454, hsa-mir-455, hsa-mir-483, hsa-mir-484, hsa-mir-485, hsa-mir-487a, hsa-mir-487b, hsa-mir-488, hsa-mir-489, hsa-mir-490, hsa-mir-491, hsa-mir-492, hsa-mir-493, hsa-mir-494, hsa-mir-495, hsa-mir-497, hsa-mir-498, hsa-mir-499a,
hsa-mir-499b, hsa-mir-500a, hsa-mir-500b, hsa-mir-501, hsa-mir-502, hsa-mir-503, hsa-mir-504, hsa-mir-505, hsa-mir-506, hsa-mir-507, hsa-mir-508, hsa-mir-509-1, hsa-mir-509-2, hsa-mir-509-3, hsa-mir-510, hsa-mir-512-1, hsa-mir-512-2, hsa-mir-513a-1, hsa-mir-513a-2, hsa-mir-513b, hsa-mir-513c, hsa-mir-514a-1, hsa-mir-514a-2, hsa-mir-514a-3, hsa-mir-515-1,
hsa-mir-515-2, hsa-mir-516a-1, hsa-mir-516a-2, hsa-mir-516b-1, hsa-mir-516b-2, hsa-mir-517a, hsa-mir-517c, hsa-mir-518a-1, hsa-mir-518a-2, hsa-mir-518b, hsa-mir-518c, hsa-mir-518e, hsa-mir-518f, hsa-mir-519a-1, hsa-mir-519a-2, hsa-mir-519b, hsa-mir-519c, hsa-mir-519d, hsa-mir-519e, hsa-mir-520a, hsa-mir-520b, hsa-mir-520c, hsa-mir-520d, hsa-mir-520e, hsa-mir-520f,
hsa-mir-520g, hsa-mir-520h, hsa-mir-521-1, hsa-mir-521-2, hsa-mir-522, hsa-mir-523, hsa-mir-524, hsa-mir-525, hsa-mir-526a-1, hsa-mir-526a-2, hsa-mir-526b, hsa-mir-527, hsa-mir-532, hsa-mir-539, hsa-mir-542, hsa-mir-544a, hsa-mir-544b, hsa-mir-548a-1, hsa-mir-548a-2, hsa-mir-548a-3, hsa-mir-548b, hsa-mir-548c, hsa-mir-548d-1, hsa-mir-548d-2, hsa-mir-550a-1,
hsa-mir-550a-2, hsa-mir-550a-3, hsa-mir-550b-1, hsa-mir-550b-2, hsa-mir-551a, hsa-mir-552, hsa-mir-557, hsa-mir-561, hsa-mir-564, hsa-mir-567, hsa-mir-569, hsa-mir-570, hsa-mir-571, hsa-mir-572, hsa-mir-574, hsa-mir-575, hsa-mir-577, hsa-mir-583, hsa-mir-584, hsa-mir-590, hsa-mir-591, hsa-mir-592, hsa-mir-593, hsa-mir-595, hsa-mir-596,
hsa-mir-598, hsa-mir-599, hsa-mir-601, hsa-mir-602, hsa-mir-603, hsa-mir-605, hsa-mir-608, hsa-mir-610, hsa-mir-612, hsa-mir-614, hsa-mir-615, hsa-mir-616, hsa-mir-617, hsa-mir-621, hsa-mir-622, hsa-mir-624, hsa-mir-625, hsa-mir-628, hsa-mir-629, hsa-mir-630, hsa-mir-632, hsa-mir-633, hsa-mir-636, hsa-mir-637, hsa-mir-638,
hsa-mir-640, hsa-mir-642a, hsa-mir-642b, hsa-mir-646, hsa-mir-647, hsa-mir-648, hsa-mir-650, hsa-mir-652, hsa-mir-655, hsa-mir-657, hsa-mir-658, hsa-mir-659, hsa-mir-660, hsa-mir-661, hsa-mir-663a, hsa-mir-663b, hsa-mir-668, hsa-mir-671, hsa-mir-675, hsa-mir-7-1, hsa-mir-7-2, hsa-mir-7-3, hsa-mir-708, hsa-mir-711, hsa-mir-718,
hsa-mir-744, hsa-mir-758, hsa-mir-760, hsa-mir-765, hsa-mir-766, hsa-mir-767, hsa-mir-873, hsa-mir-874, hsa-mir-885, hsa-mir-9-1, hsa-mir-9-2, hsa-mir-9-3, hsa-mir-922, hsa-mir-92a-1, hsa-mir-92a-2, hsa-mir-92b, hsa-mir-93, hsa-mir-933, hsa-mir-938, hsa-mir-941-1, hsa-mir-941-3, hsa-mir-941-4, hsa-mir-942, hsa-mir-944, hsa-mir-95,
hsa-mir-96, hsa-mir-98, hsa-mir-99a, hsa-mir-99b
